# Chromosome 22q deletion

Organism: Homo sapiens
Source: Enrichr library Rare Diseases GeneRIF ARCHS4 Predictions
Set type: genes associated with a disease
Resource: https://www.ncbi.nlm.nih.gov/gene/about-generif

Genes (200):
EEF2, AP2M1, ZBTB12, TRIM28, DVL3, ATP2A2, CLIP2, PTBP1, LONP1, CNOT12, B4GALT2, LLGL1, TNPO2, ILF3, LRRC59, PSMD2, EIF4G1, FOXM1, FSCN1, CCAR2, HUWE1, CSNK1E, ARHGEF25, PKD1, ZCCHC24,
ATAD3A, NOMO1, CENPB, ICMT, KIF1C, EPB41L2, CTIF, GPRC5B, KDM5C, SERPINH1, SKI, DDB1, NEURL4, PTK7, CHD4, SLC25A23, HNRNPUL1, RAB11FIP3, CLUH, GIT1, DAG1, SCRIB, GANAB, UBFD1, SMG5,
DCTN1, PSMD3, SEC61A1, GPSM1, GCN1, ABL1, TRAF7, NCOR2, ZC3H7B, NACC2, RNF40, SCAF1, PTPN11, SPINDOC, DBN1, PIP5K1C, B4GALNT4, FBXL19, TAF6, GIPC1, KHSRP, PTPRS, SELENON, CTNNA1, PPP5C,
NFIX, UBQLN4, RANGAP1, VCP, ACTN4, ATN1, SCARA3, CARM1, MTSS2, EIF3C, CHERP, ERF, PRRC2B, RAD23B, MAZ, PRPF19, SLC12A4, WIZ, YWHAG, LARP1, UBA1, TRIO, NFE2L1, TAOK2, DAB2IP,
CAD, AP3D1, PTPA, U2AF2, CDC42BPB, FADS2, CLPTM1, SPTBN1, SMARCD1, ADGRB2, PKM, DYNC1H1, BCAR1, SBF1, ZNF358, LMNB2, SSRP1, PRPF8, APP, ATXN2L, GNB1, KIRREL1, ANKRD52, SMPD4, CTB-50L17.10,
ARHGAP35, ARHGEF17, ASPNAT, SPTAN1, FAM168B, KLC2, NACC1, GTF3C1, MPRIP, EPHB4, FAM168A, PIK3R2, VARS1, TMEM184B, FUBP3, CDC42EP1, CEP170B, MEGF8, HCN2, CIC, NONO, HDLBP, SHC1, POLR2A, TSPAN9,
NDST1, LAMC1, INCENP, DLG4, MBD3, GTF2I, AARS1, SENP3, CDK16, POM121, TRRAP, LRP3, MTCL2, SYDE1, HCFC1, GPC1, BTBD2, USP22, PLCG1, DVL1, PRR12, INTS1, AP2B1, NELFB, PTMS,
EIF4H, RAI1, MAP4, MTA1, MLLT1, TCF3, GNL1, LMTK3, NLGN2, PCDHGC3, FKBP10, HNRNPL, MAP3K10, CIZ1, LAMB2, USP5, MYBBP1A, EIF3B, SREBF2, CLIC4, CADM4, PRRC2A, PLXNA1, STRN4, BSG
